short-term synaptic potentiation (GO:1990926)
Homo sapiens, miEAA, GO Annotations indirect mature

microRNAs (78):
hsa-miR-6743-3p, hsa-miR-4476, hsa-miR-6825-5p, hsa-miR-6760-5p, hsa-miR-1207-5p, hsa-miR-765, hsa-miR-5010-5p, hsa-miR-4655-5p, hsa-miR-6879-5p, hsa-miR-6721-5p, hsa-miR-4659a-3p, hsa-miR-7109-5p, hsa-miR-6878-5p, hsa-miR-940, hsa-miR-139-3p, hsa-miR-6088, hsa-miR-3202, hsa-miR-4516, hsa-miR-7843-5p, hsa-miR-6876-5p, hsa-miR-4258, hsa-miR-583, hsa-miR-6808-5p, hsa-miR-4707-5p, hsa-miR-4306,
hsa-miR-3074-5p, hsa-miR-614, hsa-miR-4441, hsa-miR-5703, hsa-miR-6795-3p, hsa-miR-4798-5p, hsa-miR-3928-3p, hsa-miR-7106-5p, hsa-miR-143-3p, hsa-miR-6826-3p, hsa-miR-455-3p, hsa-miR-1266-3p, hsa-miR-6763-3p, hsa-miR-6887-5p, hsa-miR-6893-5p, hsa-miR-6516-5p, hsa-miR-6841-3p, hsa-miR-4270, hsa-miR-3130-3p, hsa-miR-4707-3p, hsa-miR-3154, hsa-miR-8085, hsa-miR-4514, hsa-miR-7152-5p, hsa-miR-4742-5p,
hsa-miR-6875-3p, hsa-miR-3179, hsa-miR-3915, hsa-miR-6887-3p, hsa-miR-4784, hsa-miR-6778-3p, hsa-miR-185-5p, hsa-miR-4770, hsa-miR-6754-5p, hsa-miR-4793-3p, hsa-miR-4632-5p, hsa-miR-4307, hsa-miR-2355-5p, hsa-miR-4763-3p, hsa-miR-6735-5p, hsa-miR-483-5p, hsa-miR-4644, hsa-miR-4328, hsa-miR-5587-3p, hsa-miR-6795-5p, hsa-miR-6770-5p, hsa-miR-3150b-3p, hsa-miR-4525, hsa-miR-4692, hsa-miR-4434,
hsa-miR-6731-5p, hsa-miR-4436b-3p, hsa-miR-4659b-3p
